# cilium (GO:0005929)

Organism: Homo sapiens
Source: miEAA, GO Annotations indirect mature

microRNAs (1516):
hsa-let-7a-5p, hsa-let-7b-5p, hsa-let-7c-5p, hsa-let-7d-5p, hsa-let-7e-5p, hsa-let-7f-5p, hsa-let-7g-5p, hsa-let-7i-5p, hsa-miR-1-3p, hsa-miR-100-3p, hsa-miR-101-3p, hsa-miR-103a-2-5p, hsa-miR-103a-3p, hsa-miR-105-5p, hsa-miR-106a-3p, hsa-miR-106a-5p, hsa-miR-106b-5p, hsa-miR-107, hsa-miR-10a-5p, hsa-miR-10b-5p, hsa-miR-1179, hsa-miR-1180-3p, hsa-miR-1180-5p, hsa-miR-1182, hsa-miR-1199-5p,
hsa-miR-1200, hsa-miR-1203, hsa-miR-1206, hsa-miR-1207-5p, hsa-miR-1208, hsa-miR-122-3p, hsa-miR-122-5p, hsa-miR-1224-3p, hsa-miR-1225-3p, hsa-miR-1226-5p, hsa-miR-1227-3p, hsa-miR-1228-3p, hsa-miR-1229-3p, hsa-miR-122b-5p, hsa-miR-1233-3p, hsa-miR-1233-5p, hsa-miR-1234-3p, hsa-miR-1236-3p, hsa-miR-1237-3p, hsa-miR-1237-5p, hsa-miR-1238-3p, hsa-miR-124-3p, hsa-miR-124-5p, hsa-miR-1243, hsa-miR-1244,
hsa-miR-1245a, hsa-miR-1245b-3p, hsa-miR-1247-3p, hsa-miR-1248, hsa-miR-1249-5p, hsa-miR-1250-3p, hsa-miR-1252-3p, hsa-miR-1252-5p, hsa-miR-1253, hsa-miR-125a-3p, hsa-miR-125a-5p, hsa-miR-125b-2-3p, hsa-miR-125b-5p, hsa-miR-126-5p, hsa-miR-1260a, hsa-miR-1260b, hsa-miR-1261, hsa-miR-1262, hsa-miR-1264, hsa-miR-1265, hsa-miR-1266-3p, hsa-miR-1266-5p, hsa-miR-127-3p, hsa-miR-127-5p, hsa-miR-1272,
hsa-miR-1273h-5p, hsa-miR-1275, hsa-miR-1277-5p, hsa-miR-1279, hsa-miR-128-3p, hsa-miR-1281, hsa-miR-1283, hsa-miR-1285-3p, hsa-miR-1287-5p, hsa-miR-1288-5p, hsa-miR-1289, hsa-miR-129-5p, hsa-miR-1290, hsa-miR-1292-3p, hsa-miR-1292-5p, hsa-miR-1294, hsa-miR-1295b-3p, hsa-miR-1296-3p, hsa-miR-1296-5p, hsa-miR-1297, hsa-miR-1298-3p, hsa-miR-1298-5p, hsa-miR-1301-3p, hsa-miR-1302, hsa-miR-1303,
hsa-miR-1304-3p, hsa-miR-1304-5p, hsa-miR-1305, hsa-miR-1306-5p, hsa-miR-1307-3p, hsa-miR-130a-3p, hsa-miR-130a-5p, hsa-miR-130b-3p, hsa-miR-130b-5p, hsa-miR-132-3p, hsa-miR-1321, hsa-miR-1324, hsa-miR-133a-3p, hsa-miR-133b, hsa-miR-134-5p, hsa-miR-1343-3p, hsa-miR-1343-5p, hsa-miR-135a-5p, hsa-miR-135b-3p, hsa-miR-135b-5p, hsa-miR-136-3p, hsa-miR-136-5p, hsa-miR-138-2-3p, hsa-miR-139-3p, hsa-miR-139-5p,
hsa-miR-140-3p, hsa-miR-140-5p, hsa-miR-141-5p, hsa-miR-142-3p, hsa-miR-142-5p, hsa-miR-143-3p, hsa-miR-143-5p, hsa-miR-144-3p, hsa-miR-145-5p, hsa-miR-146a-3p, hsa-miR-146b-3p, hsa-miR-146b-5p, hsa-miR-1470, hsa-miR-147a, hsa-miR-148a-3p, hsa-miR-148b-3p, hsa-miR-149-3p, hsa-miR-149-5p, hsa-miR-150-3p, hsa-miR-150-5p, hsa-miR-151a-3p, hsa-miR-151a-5p, hsa-miR-152-3p, hsa-miR-153-3p, hsa-miR-153-5p,
hsa-miR-1538, hsa-miR-155-5p, hsa-miR-1587, hsa-miR-15a-3p, hsa-miR-15a-5p, hsa-miR-15b-5p, hsa-miR-16-2-3p, hsa-miR-16-5p, hsa-miR-17-5p, hsa-miR-181a-2-3p, hsa-miR-181a-5p, hsa-miR-181b-5p, hsa-miR-181c-3p, hsa-miR-181c-5p, hsa-miR-181d-5p, hsa-miR-1825, hsa-miR-1827, hsa-miR-183-3p, hsa-miR-185-5p, hsa-miR-186-3p, hsa-miR-186-5p, hsa-miR-187-5p, hsa-miR-188-3p, hsa-miR-188-5p, hsa-miR-18a-3p,
hsa-miR-18a-5p, hsa-miR-18b-5p, hsa-miR-1908-5p, hsa-miR-1909-3p, hsa-miR-190a-3p, hsa-miR-1910-3p, hsa-miR-1911-3p, hsa-miR-1913, hsa-miR-1914-3p, hsa-miR-1915-3p, hsa-miR-192-3p, hsa-miR-192-5p, hsa-miR-193b-3p, hsa-miR-193b-5p, hsa-miR-194-3p, hsa-miR-195-3p, hsa-miR-195-5p, hsa-miR-196a-3p, hsa-miR-196a-5p, hsa-miR-196b-5p, hsa-miR-197-3p, hsa-miR-1972, hsa-miR-1976, hsa-miR-199a-3p, hsa-miR-199b-3p,
hsa-miR-19a-3p, hsa-miR-19a-5p, hsa-miR-19b-1-5p, hsa-miR-19b-2-5p, hsa-miR-19b-3p, hsa-miR-200b-3p, hsa-miR-200b-5p, hsa-miR-200c-3p, hsa-miR-203a-3p, hsa-miR-204-3p, hsa-miR-204-5p, hsa-miR-205-3p, hsa-miR-205-5p, hsa-miR-2053, hsa-miR-208a-5p, hsa-miR-208b-5p, hsa-miR-20a-3p, hsa-miR-20a-5p, hsa-miR-20b-5p, hsa-miR-21-5p, hsa-miR-210-3p, hsa-miR-211-3p, hsa-miR-211-5p, hsa-miR-2113, hsa-miR-2115-3p,
hsa-miR-2116-3p, hsa-miR-2116-5p, hsa-miR-212-5p, hsa-miR-214-3p, hsa-miR-214-5p, hsa-miR-215-5p, hsa-miR-216a-3p, hsa-miR-216a-5p, hsa-miR-216b-5p, hsa-miR-218-5p, hsa-miR-219a-5p, hsa-miR-219b-3p, hsa-miR-22-3p, hsa-miR-22-5p, hsa-miR-221-3p, hsa-miR-221-5p, hsa-miR-222-3p, hsa-miR-223-5p, hsa-miR-224-5p, hsa-miR-2276-3p, hsa-miR-2276-5p, hsa-miR-2277-3p, hsa-miR-2277-5p, hsa-miR-2278, hsa-miR-2355-5p,
hsa-miR-2392, hsa-miR-23a-3p, hsa-miR-23b-3p, hsa-miR-23c, hsa-miR-24-3p, hsa-miR-2467-3p, hsa-miR-25-3p, hsa-miR-25-5p, hsa-miR-2681-5p, hsa-miR-2682-3p, hsa-miR-26a-5p, hsa-miR-26b-5p, hsa-miR-27a-3p, hsa-miR-27b-3p, hsa-miR-27b-5p, hsa-miR-28-3p, hsa-miR-28-5p, hsa-miR-296-5p, hsa-miR-298, hsa-miR-299-5p, hsa-miR-29b-1-5p, hsa-miR-29b-2-5p, hsa-miR-29b-3p, hsa-miR-301a-3p, hsa-miR-301a-5p,
hsa-miR-301b-3p, hsa-miR-301b-5p, hsa-miR-302a-3p, hsa-miR-302a-5p, hsa-miR-302b-3p, hsa-miR-302b-5p, hsa-miR-302c-3p, hsa-miR-302c-5p, hsa-miR-302d-3p, hsa-miR-302d-5p, hsa-miR-302e, hsa-miR-302f, hsa-miR-3064-3p, hsa-miR-3064-5p, hsa-miR-3065-3p, hsa-miR-3065-5p, hsa-miR-3074-5p, hsa-miR-30a-5p, hsa-miR-30b-3p, hsa-miR-30b-5p, hsa-miR-30c-1-3p, hsa-miR-30c-2-3p, hsa-miR-30c-5p, hsa-miR-30d-5p, hsa-miR-30e-5p,
hsa-miR-31-5p, hsa-miR-3116, hsa-miR-3117-5p, hsa-miR-3118, hsa-miR-3119, hsa-miR-3120-3p, hsa-miR-3121-3p, hsa-miR-3121-5p, hsa-miR-3122, hsa-miR-3123, hsa-miR-3124-3p, hsa-miR-3125, hsa-miR-3126-3p, hsa-miR-3126-5p, hsa-miR-3127-5p, hsa-miR-3128, hsa-miR-3129-5p, hsa-miR-3130-3p, hsa-miR-3133, hsa-miR-3135a, hsa-miR-3135b, hsa-miR-3136-3p, hsa-miR-3136-5p, hsa-miR-3139, hsa-miR-3140-3p,
hsa-miR-3140-5p, hsa-miR-3144-3p, hsa-miR-3145-3p, hsa-miR-3145-5p, hsa-miR-3148, hsa-miR-3149, hsa-miR-3150a-3p, hsa-miR-3150b-3p, hsa-miR-3151-3p, hsa-miR-3152-3p, hsa-miR-3153, hsa-miR-3154, hsa-miR-3155a, hsa-miR-3155b, hsa-miR-3156-3p, hsa-miR-3156-5p, hsa-miR-3157-5p, hsa-miR-3158-3p, hsa-miR-3159, hsa-miR-3160-3p, hsa-miR-3160-5p, hsa-miR-3162-5p, hsa-miR-3163, hsa-miR-3165, hsa-miR-3166,
hsa-miR-3167, hsa-miR-3170, hsa-miR-3171, hsa-miR-3173-3p, hsa-miR-3173-5p, hsa-miR-3175, hsa-miR-3176, hsa-miR-3177-5p, hsa-miR-3178, hsa-miR-3179, hsa-miR-3180, hsa-miR-3180-3p, hsa-miR-3180-5p, hsa-miR-3183, hsa-miR-3184-3p, hsa-miR-3184-5p, hsa-miR-3185, hsa-miR-3187-3p, hsa-miR-3187-5p, hsa-miR-3189-5p, hsa-miR-3190-3p, hsa-miR-3190-5p, hsa-miR-3191-5p, hsa-miR-3192-5p, hsa-miR-3194-3p,
hsa-miR-3194-5p, hsa-miR-3196, hsa-miR-3198, hsa-miR-3199, hsa-miR-32-3p, hsa-miR-32-5p, hsa-miR-320a-3p, hsa-miR-320b, hsa-miR-320c, hsa-miR-320d, hsa-miR-320e, hsa-miR-324-3p, hsa-miR-324-5p, hsa-miR-325, hsa-miR-326, hsa-miR-328-3p, hsa-miR-328-5p, hsa-miR-329-3p, hsa-miR-329-5p, hsa-miR-330-3p, hsa-miR-331-3p, hsa-miR-331-5p, hsa-miR-335-3p, hsa-miR-335-5p, hsa-miR-338-3p,
hsa-miR-338-5p, hsa-miR-339-5p, hsa-miR-33a-3p, hsa-miR-33a-5p, hsa-miR-33b-5p, hsa-miR-340-3p, hsa-miR-340-5p, hsa-miR-342-3p, hsa-miR-342-5p, hsa-miR-34a-5p, hsa-miR-34b-3p, hsa-miR-34c-3p, hsa-miR-34c-5p, hsa-miR-3529-3p, hsa-miR-3606-3p, hsa-miR-3606-5p, hsa-miR-3609, hsa-miR-361-3p, hsa-miR-361-5p, hsa-miR-3612, hsa-miR-3613-3p, hsa-miR-3614-5p, hsa-miR-3616-3p, hsa-miR-3616-5p, hsa-miR-3617-3p,
hsa-miR-3617-5p, hsa-miR-3618, hsa-miR-3619-5p, hsa-miR-362-3p, hsa-miR-362-5p, hsa-miR-3620-3p, hsa-miR-3620-5p, hsa-miR-3622a-3p, hsa-miR-3622b-3p, hsa-miR-3622b-5p, hsa-miR-363-3p, hsa-miR-363-5p, hsa-miR-3646, hsa-miR-3650, hsa-miR-3652, hsa-miR-3659, hsa-miR-365a-5p, hsa-miR-365b-5p, hsa-miR-3662, hsa-miR-3663-5p, hsa-miR-3664-3p, hsa-miR-3665, hsa-miR-3666, hsa-miR-3667-3p, hsa-miR-3667-5p,
hsa-miR-3668, hsa-miR-367-3p, hsa-miR-3670, hsa-miR-3671, hsa-miR-3672, hsa-miR-3674, hsa-miR-3678-3p, hsa-miR-3680-3p, hsa-miR-3681-3p, hsa-miR-3681-5p, hsa-miR-3685, hsa-miR-3688-5p, hsa-miR-3689a-3p, hsa-miR-3689b-3p, hsa-miR-3689c, hsa-miR-3689d, hsa-miR-369-3p, hsa-miR-3691-5p, hsa-miR-3692-3p, hsa-miR-3692-5p, hsa-miR-370-3p, hsa-miR-371a-5p, hsa-miR-371b-5p, hsa-miR-372-3p, hsa-miR-372-5p,
hsa-miR-373-3p, hsa-miR-373-5p, hsa-miR-374a-5p, hsa-miR-374b-5p, hsa-miR-374c-3p, hsa-miR-375-3p, hsa-miR-376a-2-5p, hsa-miR-376a-3p, hsa-miR-376a-5p, hsa-miR-376c-3p, hsa-miR-377-3p, hsa-miR-377-5p, hsa-miR-378a-3p, hsa-miR-378a-5p, hsa-miR-378b, hsa-miR-378c, hsa-miR-378d, hsa-miR-378e, hsa-miR-378f, hsa-miR-378g, hsa-miR-378h, hsa-miR-378i, hsa-miR-378j, hsa-miR-381-5p, hsa-miR-382-5p,
hsa-miR-383-3p, hsa-miR-383-5p, hsa-miR-384, hsa-miR-3910, hsa-miR-3911, hsa-miR-3912-3p, hsa-miR-3913-5p, hsa-miR-3914, hsa-miR-3915, hsa-miR-3916, hsa-miR-3918, hsa-miR-3919, hsa-miR-3921, hsa-miR-3922-3p, hsa-miR-3922-5p, hsa-miR-3923, hsa-miR-3925-3p, hsa-miR-3925-5p, hsa-miR-3926, hsa-miR-3927-3p, hsa-miR-3927-5p, hsa-miR-3928-3p, hsa-miR-3928-5p, hsa-miR-3929, hsa-miR-3934-5p,
hsa-miR-3935, hsa-miR-3940-3p, hsa-miR-3941, hsa-miR-3942-3p, hsa-miR-3942-5p, hsa-miR-3943, hsa-miR-3944-5p, hsa-miR-3974, hsa-miR-3976, hsa-miR-3977, hsa-miR-3978, hsa-miR-409-3p, hsa-miR-409-5p, hsa-miR-410-3p, hsa-miR-411-5p, hsa-miR-412-3p, hsa-miR-421, hsa-miR-422a, hsa-miR-423-5p, hsa-miR-424-5p, hsa-miR-425-5p, hsa-miR-4252, hsa-miR-4257, hsa-miR-4258, hsa-miR-4260,
hsa-miR-4262, hsa-miR-4263, hsa-miR-4264, hsa-miR-4266, hsa-miR-4269, hsa-miR-4270, hsa-miR-4271, hsa-miR-4272, hsa-miR-4273, hsa-miR-4274, hsa-miR-4276, hsa-miR-4278, hsa-miR-4279, hsa-miR-4282, hsa-miR-4284, hsa-miR-4287, hsa-miR-4289, hsa-miR-429, hsa-miR-4290, hsa-miR-4291, hsa-miR-4292, hsa-miR-4294, hsa-miR-4295, hsa-miR-4297, hsa-miR-4298,
hsa-miR-4300, hsa-miR-4302, hsa-miR-4303, hsa-miR-4304, hsa-miR-4305, hsa-miR-4306, hsa-miR-4307, hsa-miR-4308, hsa-miR-4309, hsa-miR-4310, hsa-miR-4311, hsa-miR-4316, hsa-miR-4317, hsa-miR-432-3p, hsa-miR-432-5p, hsa-miR-4320, hsa-miR-4323, hsa-miR-4324, hsa-miR-4325, hsa-miR-4330, hsa-miR-4421, hsa-miR-4422, hsa-miR-4423-5p, hsa-miR-4424, hsa-miR-4426,
hsa-miR-4427, hsa-miR-4428, hsa-miR-4429, hsa-miR-4430, hsa-miR-4432, hsa-miR-4433a-3p, hsa-miR-4433a-5p, hsa-miR-4435, hsa-miR-4436b-5p, hsa-miR-4437, hsa-miR-4438, hsa-miR-4439, hsa-miR-4441, hsa-miR-4443, hsa-miR-4445-5p, hsa-miR-4446-5p, hsa-miR-4447, hsa-miR-4448, hsa-miR-4451, hsa-miR-4452, hsa-miR-4455, hsa-miR-4457, hsa-miR-4458, hsa-miR-4462, hsa-miR-4463,
hsa-miR-4464, hsa-miR-4465, hsa-miR-4467, hsa-miR-4468, hsa-miR-4469, hsa-miR-4471, hsa-miR-4472, hsa-miR-4475, hsa-miR-4476, hsa-miR-4478, hsa-miR-448, hsa-miR-4482-3p, hsa-miR-4484, hsa-miR-4485-5p, hsa-miR-4486, hsa-miR-4488, hsa-miR-4491, hsa-miR-4493, hsa-miR-4495, hsa-miR-4496, hsa-miR-4499, hsa-miR-449b-3p, hsa-miR-449c-3p, hsa-miR-4500, hsa-miR-4502,
hsa-miR-4503, hsa-miR-4505, hsa-miR-450a-1-3p, hsa-miR-450a-2-3p, hsa-miR-450b-5p, hsa-miR-4510, hsa-miR-4514, hsa-miR-4517, hsa-miR-4518, hsa-miR-4519, hsa-miR-451a, hsa-miR-451b, hsa-miR-452-5p, hsa-miR-4520-3p, hsa-miR-4524a-3p, hsa-miR-4524a-5p, hsa-miR-4524b-3p, hsa-miR-4524b-5p, hsa-miR-4525, hsa-miR-4528, hsa-miR-4529-5p, hsa-miR-4530, hsa-miR-4533, hsa-miR-4534, hsa-miR-4535,
hsa-miR-4536-5p, hsa-miR-4537, hsa-miR-454-3p, hsa-miR-455-3p, hsa-miR-455-5p, hsa-miR-4633-3p, hsa-miR-4633-5p, hsa-miR-4634, hsa-miR-4635, hsa-miR-4638-3p, hsa-miR-4638-5p, hsa-miR-4639-3p, hsa-miR-4639-5p, hsa-miR-4640-5p, hsa-miR-4643, hsa-miR-4644, hsa-miR-4645-5p, hsa-miR-4646-5p, hsa-miR-4647, hsa-miR-4648, hsa-miR-4649-3p, hsa-miR-4649-5p, hsa-miR-4650-3p, hsa-miR-4651, hsa-miR-4652-3p,
hsa-miR-4653-3p, hsa-miR-4653-5p, hsa-miR-4654, hsa-miR-4657, hsa-miR-466, hsa-miR-4660, hsa-miR-4662b, hsa-miR-4664-5p, hsa-miR-4665-5p, hsa-miR-4666a-5p, hsa-miR-4667-3p, hsa-miR-4667-5p, hsa-miR-4668-3p, hsa-miR-4668-5p, hsa-miR-4671-3p, hsa-miR-4672, hsa-miR-4673, hsa-miR-4674, hsa-miR-4676-3p, hsa-miR-4676-5p, hsa-miR-4677-3p, hsa-miR-4677-5p, hsa-miR-4678, hsa-miR-4679, hsa-miR-4680-3p,
hsa-miR-4680-5p, hsa-miR-4681, hsa-miR-4682, hsa-miR-4684-5p, hsa-miR-4685-3p, hsa-miR-4685-5p, hsa-miR-4688, hsa-miR-4689, hsa-miR-4690-3p, hsa-miR-4690-5p, hsa-miR-4691-5p, hsa-miR-4692, hsa-miR-4693-3p, hsa-miR-4695-5p, hsa-miR-4696, hsa-miR-4697-5p, hsa-miR-4698, hsa-miR-4699-5p, hsa-miR-4700-3p, hsa-miR-4700-5p, hsa-miR-4701-3p, hsa-miR-4701-5p, hsa-miR-4703-3p, hsa-miR-4703-5p, hsa-miR-4704-3p,
hsa-miR-4706, hsa-miR-4707-3p, hsa-miR-4707-5p, hsa-miR-4708-5p, hsa-miR-4709-3p, hsa-miR-4709-5p, hsa-miR-4711-5p, hsa-miR-4713-5p, hsa-miR-4715-3p, hsa-miR-4716-3p, hsa-miR-4716-5p, hsa-miR-4717-5p, hsa-miR-4719, hsa-miR-4720-3p, hsa-miR-4720-5p, hsa-miR-4722-3p, hsa-miR-4722-5p, hsa-miR-4723-3p, hsa-miR-4723-5p, hsa-miR-4725-3p, hsa-miR-4725-5p, hsa-miR-4726-3p, hsa-miR-4726-5p, hsa-miR-4727-3p, hsa-miR-4727-5p,
hsa-miR-4728-3p, hsa-miR-4728-5p, hsa-miR-4729, hsa-miR-4731-3p, hsa-miR-4731-5p, hsa-miR-4733-3p, hsa-miR-4735-3p, hsa-miR-4735-5p, hsa-miR-4736, hsa-miR-4738-3p, hsa-miR-4739, hsa-miR-4742-3p, hsa-miR-4742-5p, hsa-miR-4743-3p, hsa-miR-4743-5p, hsa-miR-4745-3p, hsa-miR-4747-5p, hsa-miR-4748, hsa-miR-4749-3p, hsa-miR-4749-5p, hsa-miR-4750-3p, hsa-miR-4751, hsa-miR-4752, hsa-miR-4753-3p, hsa-miR-4753-5p,
hsa-miR-4755-3p, hsa-miR-4755-5p, hsa-miR-4756-3p, hsa-miR-4756-5p, hsa-miR-4757-5p, hsa-miR-4758-3p, hsa-miR-4760-3p, hsa-miR-4760-5p, hsa-miR-4761-3p, hsa-miR-4761-5p, hsa-miR-4762-5p, hsa-miR-4763-3p, hsa-miR-4764-5p, hsa-miR-4768-3p, hsa-miR-4768-5p, hsa-miR-4769-3p, hsa-miR-4769-5p, hsa-miR-4770, hsa-miR-4772-3p, hsa-miR-4772-5p, hsa-miR-4773, hsa-miR-4775, hsa-miR-4776-5p, hsa-miR-4778-3p, hsa-miR-4779,
hsa-miR-4780, hsa-miR-4781-3p, hsa-miR-4781-5p, hsa-miR-4782-3p, hsa-miR-4783-5p, hsa-miR-4784, hsa-miR-4786-5p, hsa-miR-4787-5p, hsa-miR-4789-3p, hsa-miR-4789-5p, hsa-miR-4790-5p, hsa-miR-4793-3p, hsa-miR-4793-5p, hsa-miR-4794, hsa-miR-4795-3p, hsa-miR-4795-5p, hsa-miR-4797-5p, hsa-miR-4799-3p, hsa-miR-4801, hsa-miR-4802-3p, hsa-miR-4803, hsa-miR-4804-3p, hsa-miR-483-3p, hsa-miR-483-5p, hsa-miR-484,
hsa-miR-485-5p, hsa-miR-486-3p, hsa-miR-486-5p, hsa-miR-487a-5p, hsa-miR-487b-5p, hsa-miR-488-3p, hsa-miR-490-3p, hsa-miR-492, hsa-miR-494-3p, hsa-miR-495-3p, hsa-miR-497-5p, hsa-miR-498-5p, hsa-miR-499a-5p, hsa-miR-5000-5p, hsa-miR-5001-3p, hsa-miR-5003-3p, hsa-miR-5006-3p, hsa-miR-5006-5p, hsa-miR-5007-3p, hsa-miR-5008-3p, hsa-miR-5008-5p, hsa-miR-500a-3p, hsa-miR-500a-5p, hsa-miR-500b-3p, hsa-miR-500b-5p,
hsa-miR-501-5p, hsa-miR-5010-3p, hsa-miR-5010-5p, hsa-miR-5011-5p, hsa-miR-503-3p, hsa-miR-503-5p, hsa-miR-504-3p, hsa-miR-504-5p, hsa-miR-5047, hsa-miR-505-3p, hsa-miR-506-3p, hsa-miR-507, hsa-miR-508-3p, hsa-miR-508-5p, hsa-miR-5087, hsa-miR-5088-3p, hsa-miR-5089-5p, hsa-miR-5090, hsa-miR-510-3p, hsa-miR-5100, hsa-miR-511-3p, hsa-miR-512-3p, hsa-miR-512-5p, hsa-miR-513a-3p, hsa-miR-513a-5p,
hsa-miR-513b-3p, hsa-miR-513b-5p, hsa-miR-513c-3p, hsa-miR-513c-5p, hsa-miR-514a-3p, hsa-miR-514b-3p, hsa-miR-514b-5p, hsa-miR-515-5p, hsa-miR-517c-3p, hsa-miR-5186, hsa-miR-5187-3p, hsa-miR-5189-3p, hsa-miR-5189-5p, hsa-miR-518a-5p, hsa-miR-5190, hsa-miR-5192, hsa-miR-5193, hsa-miR-5194, hsa-miR-5196-3p, hsa-miR-5196-5p, hsa-miR-5197-3p, hsa-miR-519a-3p, hsa-miR-519b-3p, hsa-miR-519c-3p, hsa-miR-519d-3p,
hsa-miR-519d-5p, hsa-miR-519e-5p, hsa-miR-520a-3p, hsa-miR-520a-5p, hsa-miR-520b-3p, hsa-miR-520c-3p, hsa-miR-520d-3p, hsa-miR-520d-5p, hsa-miR-520e-3p, hsa-miR-520g-3p, hsa-miR-520h, hsa-miR-524-5p, hsa-miR-525-5p, hsa-miR-526b-3p, hsa-miR-526b-5p, hsa-miR-527, hsa-miR-532-3p, hsa-miR-532-5p, hsa-miR-539-5p, hsa-miR-541-3p, hsa-miR-542-3p, hsa-miR-542-5p, hsa-miR-544a, hsa-miR-544b, hsa-miR-545-3p,
hsa-miR-545-5p, hsa-miR-548a-3p, hsa-miR-548a-5p, hsa-miR-548aa, hsa-miR-548ab, hsa-miR-548ac, hsa-miR-548ad-5p, hsa-miR-548ae-3p, hsa-miR-548ae-5p, hsa-miR-548ah-3p, hsa-miR-548ah-5p, hsa-miR-548aj-3p, hsa-miR-548aj-5p, hsa-miR-548ak, hsa-miR-548am-3p, hsa-miR-548am-5p, hsa-miR-548an, hsa-miR-548ao-3p, hsa-miR-548ao-5p, hsa-miR-548ap-3p, hsa-miR-548ap-5p, hsa-miR-548aq-3p, hsa-miR-548aq-5p, hsa-miR-548ar-3p, hsa-miR-548ar-5p,
hsa-miR-548as-5p, hsa-miR-548at-5p, hsa-miR-548au-5p, hsa-miR-548av-3p, hsa-miR-548av-5p, hsa-miR-548ax, hsa-miR-548ay-5p, hsa-miR-548az-3p, hsa-miR-548az-5p, hsa-miR-548b-3p, hsa-miR-548b-5p, hsa-miR-548bb-3p, hsa-miR-548bb-5p, hsa-miR-548c-3p, hsa-miR-548c-5p, hsa-miR-548d-3p, hsa-miR-548d-5p, hsa-miR-548e-3p, hsa-miR-548e-5p, hsa-miR-548f-3p, hsa-miR-548f-5p, hsa-miR-548g-5p, hsa-miR-548h-3p, hsa-miR-548h-5p, hsa-miR-548i,
hsa-miR-548j-3p, hsa-miR-548j-5p, hsa-miR-548k, hsa-miR-548l, hsa-miR-548n, hsa-miR-548o-5p, hsa-miR-548s, hsa-miR-548t-3p, hsa-miR-548t-5p, hsa-miR-548u, hsa-miR-548w, hsa-miR-548x-3p, hsa-miR-548x-5p, hsa-miR-548y, hsa-miR-548z, hsa-miR-550b-2-5p, hsa-miR-551a, hsa-miR-551b-3p, hsa-miR-552-3p, hsa-miR-552-5p, hsa-miR-557, hsa-miR-5571-3p, hsa-miR-5572, hsa-miR-5579-5p, hsa-miR-558,
hsa-miR-5580-3p, hsa-miR-5581-5p, hsa-miR-5582-3p, hsa-miR-5582-5p, hsa-miR-5584-5p, hsa-miR-5585-5p, hsa-miR-5587-5p, hsa-miR-5588-5p, hsa-miR-5589-5p, hsa-miR-559, hsa-miR-5590-3p, hsa-miR-5591-5p, hsa-miR-561-3p, hsa-miR-562, hsa-miR-564, hsa-miR-568, hsa-miR-5681a, hsa-miR-5685, hsa-miR-5687, hsa-miR-5688, hsa-miR-5689, hsa-miR-5691, hsa-miR-5692a, hsa-miR-5692b, hsa-miR-5692c,
hsa-miR-5693, hsa-miR-5695, hsa-miR-5697, hsa-miR-5698, hsa-miR-5699-3p, hsa-miR-5699-5p, hsa-miR-570-3p, hsa-miR-5701, hsa-miR-5704, hsa-miR-573, hsa-miR-574-5p, hsa-miR-575, hsa-miR-576-3p, hsa-miR-576-5p, hsa-miR-5787, hsa-miR-580-3p, hsa-miR-581, hsa-miR-583, hsa-miR-588, hsa-miR-590-3p, hsa-miR-592, hsa-miR-593-3p, hsa-miR-593-5p, hsa-miR-595, hsa-miR-599,
hsa-miR-600, hsa-miR-603, hsa-miR-605-3p, hsa-miR-605-5p, hsa-miR-607, hsa-miR-6071, hsa-miR-6072, hsa-miR-6073, hsa-miR-6074, hsa-miR-6076, hsa-miR-6077, hsa-miR-608, hsa-miR-6080, hsa-miR-6081, hsa-miR-6085, hsa-miR-6086, hsa-miR-6088, hsa-miR-6089, hsa-miR-6090, hsa-miR-610, hsa-miR-612, hsa-miR-6124, hsa-miR-6127, hsa-miR-6129, hsa-miR-6130,
hsa-miR-6131, hsa-miR-6132, hsa-miR-6133, hsa-miR-6134, hsa-miR-615-3p, hsa-miR-616-3p, hsa-miR-616-5p, hsa-miR-617, hsa-miR-619-5p, hsa-miR-621, hsa-miR-622, hsa-miR-623, hsa-miR-624-3p, hsa-miR-625-5p, hsa-miR-628-5p, hsa-miR-629-3p, hsa-miR-630, hsa-miR-633, hsa-miR-634, hsa-miR-636, hsa-miR-638, hsa-miR-640, hsa-miR-641, hsa-miR-642a-3p, hsa-miR-642a-5p,
hsa-miR-642b-3p, hsa-miR-645, hsa-miR-646, hsa-miR-648, hsa-miR-6499-3p, hsa-miR-650, hsa-miR-6500-3p, hsa-miR-6500-5p, hsa-miR-6501-3p, hsa-miR-6501-5p, hsa-miR-6504-3p, hsa-miR-6504-5p, hsa-miR-6505-3p, hsa-miR-6505-5p, hsa-miR-6506-5p, hsa-miR-6507-3p, hsa-miR-6508-3p, hsa-miR-6508-5p, hsa-miR-651-3p, hsa-miR-6510-5p, hsa-miR-6511a-5p, hsa-miR-6512-3p, hsa-miR-6513-3p, hsa-miR-6513-5p, hsa-miR-6514-3p,
hsa-miR-6514-5p, hsa-miR-6515-3p, hsa-miR-6515-5p, hsa-miR-6516-3p, hsa-miR-6516-5p, hsa-miR-652-3p, hsa-miR-652-5p, hsa-miR-653-5p, hsa-miR-654-5p, hsa-miR-656-3p, hsa-miR-658, hsa-miR-659-3p, hsa-miR-659-5p, hsa-miR-660-3p, hsa-miR-660-5p, hsa-miR-661, hsa-miR-663a, hsa-miR-664a-3p, hsa-miR-664a-5p, hsa-miR-665, hsa-miR-670-3p, hsa-miR-671-3p, hsa-miR-6715a-3p, hsa-miR-6715b-3p, hsa-miR-6715b-5p,
hsa-miR-6716-5p, hsa-miR-6719-3p, hsa-miR-6720-5p, hsa-miR-6721-5p, hsa-miR-6722-3p, hsa-miR-6722-5p, hsa-miR-6724-5p, hsa-miR-6726-5p, hsa-miR-6727-3p, hsa-miR-6728-3p, hsa-miR-6729-3p, hsa-miR-6729-5p, hsa-miR-6730-3p, hsa-miR-6730-5p, hsa-miR-6732-3p, hsa-miR-6732-5p, hsa-miR-6733-3p, hsa-miR-6733-5p, hsa-miR-6734-3p, hsa-miR-6734-5p, hsa-miR-6736-3p, hsa-miR-6736-5p, hsa-miR-6737-3p, hsa-miR-6737-5p, hsa-miR-6738-3p,
hsa-miR-6738-5p, hsa-miR-6739-3p, hsa-miR-6739-5p, hsa-miR-6740-5p, hsa-miR-6741-3p, hsa-miR-6742-3p, hsa-miR-6743-3p, hsa-miR-6743-5p, hsa-miR-6744-3p, hsa-miR-6745, hsa-miR-6746-5p, hsa-miR-6747-3p, hsa-miR-6747-5p, hsa-miR-6748-3p, hsa-miR-6749-3p, hsa-miR-6749-5p, hsa-miR-675-3p, hsa-miR-6750-3p, hsa-miR-6751-3p, hsa-miR-6751-5p, hsa-miR-6752-5p, hsa-miR-6754-3p, hsa-miR-6754-5p, hsa-miR-6755-3p, hsa-miR-6756-3p,
hsa-miR-6756-5p, hsa-miR-6757-3p, hsa-miR-6757-5p, hsa-miR-6758-5p, hsa-miR-676-5p, hsa-miR-6760-5p, hsa-miR-6762-5p, hsa-miR-6763-5p, hsa-miR-6764-5p, hsa-miR-6765-3p, hsa-miR-6765-5p, hsa-miR-6766-3p, hsa-miR-6766-5p, hsa-miR-6768-3p, hsa-miR-6768-5p, hsa-miR-6769a-3p, hsa-miR-6769a-5p, hsa-miR-6769b-3p, hsa-miR-6769b-5p, hsa-miR-6770-3p, hsa-miR-6770-5p, hsa-miR-6771-5p, hsa-miR-6773-5p, hsa-miR-6775-5p, hsa-miR-6776-5p,
hsa-miR-6777-3p, hsa-miR-6777-5p, hsa-miR-6778-3p, hsa-miR-6778-5p, hsa-miR-6779-5p, hsa-miR-6780a-3p, hsa-miR-6780a-5p, hsa-miR-6780b-3p, hsa-miR-6780b-5p, hsa-miR-6781-3p, hsa-miR-6781-5p, hsa-miR-6782-5p, hsa-miR-6783-3p, hsa-miR-6785-5p, hsa-miR-6787-3p, hsa-miR-6787-5p, hsa-miR-6788-5p, hsa-miR-6789-3p, hsa-miR-6789-5p, hsa-miR-6790-3p, hsa-miR-6791-3p, hsa-miR-6791-5p, hsa-miR-6792-3p, hsa-miR-6792-5p, hsa-miR-6793-3p,
hsa-miR-6794-3p, hsa-miR-6794-5p, hsa-miR-6796-3p, hsa-miR-6797-3p, hsa-miR-6797-5p, hsa-miR-6798-5p, hsa-miR-6799-3p, hsa-miR-6799-5p, hsa-miR-6800-3p, hsa-miR-6803-5p, hsa-miR-6804-3p, hsa-miR-6805-3p, hsa-miR-6806-3p, hsa-miR-6807-5p, hsa-miR-6808-5p, hsa-miR-6809-3p, hsa-miR-6811-3p, hsa-miR-6812-3p, hsa-miR-6812-5p, hsa-miR-6813-3p, hsa-miR-6813-5p, hsa-miR-6814-5p, hsa-miR-6816-5p, hsa-miR-6817-3p, hsa-miR-6817-5p,
hsa-miR-6818-3p, hsa-miR-6818-5p, hsa-miR-6819-3p, hsa-miR-6819-5p, hsa-miR-6820-5p, hsa-miR-6821-3p, hsa-miR-6821-5p, hsa-miR-6822-3p, hsa-miR-6824-5p, hsa-miR-6825-5p, hsa-miR-6826-5p, hsa-miR-6827-3p, hsa-miR-6827-5p, hsa-miR-6828-3p, hsa-miR-6828-5p, hsa-miR-6829-3p, hsa-miR-6831-5p, hsa-miR-6832-3p, hsa-miR-6832-5p, hsa-miR-6833-3p, hsa-miR-6833-5p, hsa-miR-6834-5p, hsa-miR-6835-3p, hsa-miR-6835-5p, hsa-miR-6836-5p,
hsa-miR-6837-3p, hsa-miR-6837-5p, hsa-miR-6838-5p, hsa-miR-6839-5p, hsa-miR-6840-3p, hsa-miR-6842-5p, hsa-miR-6843-3p, hsa-miR-6845-3p, hsa-miR-6845-5p, hsa-miR-6846-3p, hsa-miR-6846-5p, hsa-miR-6847-3p, hsa-miR-6847-5p, hsa-miR-6848-3p, hsa-miR-6848-5p, hsa-miR-6849-3p, hsa-miR-6849-5p, hsa-miR-6851-5p, hsa-miR-6852-5p, hsa-miR-6854-5p, hsa-miR-6855-5p, hsa-miR-6856-3p, hsa-miR-6856-5p, hsa-miR-6858-3p, hsa-miR-6858-5p,
hsa-miR-6859-3p, hsa-miR-6859-5p, hsa-miR-6860, hsa-miR-6861-3p, hsa-miR-6864-3p, hsa-miR-6866-3p, hsa-miR-6866-5p, hsa-miR-6867-3p, hsa-miR-6867-5p, hsa-miR-6868-3p, hsa-miR-6868-5p, hsa-miR-6869-5p, hsa-miR-6870-3p, hsa-miR-6870-5p, hsa-miR-6871-3p, hsa-miR-6872-3p, hsa-miR-6873-3p, hsa-miR-6873-5p, hsa-miR-6874-5p, hsa-miR-6875-3p, hsa-miR-6875-5p, hsa-miR-6876-5p, hsa-miR-6877-3p, hsa-miR-6878-3p, hsa-miR-6880-5p,
hsa-miR-6881-3p, hsa-miR-6882-3p, hsa-miR-6883-5p, hsa-miR-6884-3p, hsa-miR-6884-5p, hsa-miR-6885-3p, hsa-miR-6885-5p, hsa-miR-6887-3p, hsa-miR-6888-5p, hsa-miR-6889-3p, hsa-miR-6889-5p, hsa-miR-6890-3p, hsa-miR-6890-5p, hsa-miR-6891-3p, hsa-miR-6891-5p, hsa-miR-6892-3p, hsa-miR-6893-3p, hsa-miR-6893-5p, hsa-miR-6894-5p, hsa-miR-6895-3p, hsa-miR-6895-5p, hsa-miR-7-1-3p, hsa-miR-7-2-3p, hsa-miR-7-5p, hsa-miR-708-5p,
hsa-miR-7106-3p, hsa-miR-7106-5p, hsa-miR-7107-5p, hsa-miR-7108-3p, hsa-miR-711, hsa-miR-7110-3p, hsa-miR-7110-5p, hsa-miR-7111-3p, hsa-miR-7111-5p, hsa-miR-7113-3p, hsa-miR-7114-3p, hsa-miR-7150, hsa-miR-7151-3p, hsa-miR-7151-5p, hsa-miR-7152-5p, hsa-miR-7154-3p, hsa-miR-7155-3p, hsa-miR-7155-5p, hsa-miR-7156-3p, hsa-miR-7156-5p, hsa-miR-7157-3p, hsa-miR-7157-5p, hsa-miR-7159-5p, hsa-miR-7160-5p, hsa-miR-7161-5p,
hsa-miR-7162-3p, hsa-miR-718, hsa-miR-744-3p, hsa-miR-744-5p, hsa-miR-758-3p, hsa-miR-759, hsa-miR-760, hsa-miR-761, hsa-miR-764, hsa-miR-765, hsa-miR-766-3p, hsa-miR-766-5p, hsa-miR-767-5p, hsa-miR-769-5p, hsa-miR-7702, hsa-miR-7703, hsa-miR-7845-5p, hsa-miR-7847-3p, hsa-miR-7849-3p, hsa-miR-7851-3p, hsa-miR-7852-3p, hsa-miR-7853-5p, hsa-miR-7856-5p, hsa-miR-7973, hsa-miR-7976,
hsa-miR-7977, hsa-miR-802, hsa-miR-8052, hsa-miR-8054, hsa-miR-8055, hsa-miR-8057, hsa-miR-8059, hsa-miR-8061, hsa-miR-8062, hsa-miR-8064, hsa-miR-8065, hsa-miR-8066, hsa-miR-8067, hsa-miR-8068, hsa-miR-8073, hsa-miR-8075, hsa-miR-8077, hsa-miR-8078, hsa-miR-8079, hsa-miR-8080, hsa-miR-8082, hsa-miR-8083, hsa-miR-8084, hsa-miR-8086, hsa-miR-8087,
hsa-miR-8089, hsa-miR-8485, hsa-miR-873-5p, hsa-miR-874-3p, hsa-miR-874-5p, hsa-miR-875-3p, hsa-miR-875-5p, hsa-miR-876-5p, hsa-miR-877-3p, hsa-miR-877-5p, hsa-miR-885-3p, hsa-miR-887-5p, hsa-miR-888-3p, hsa-miR-888-5p, hsa-miR-891a-3p, hsa-miR-891b, hsa-miR-892a, hsa-miR-892c-3p, hsa-miR-892c-5p, hsa-miR-9-3p, hsa-miR-9-5p, hsa-miR-920, hsa-miR-922, hsa-miR-92a-2-5p, hsa-miR-92a-3p,
hsa-miR-92b-3p, hsa-miR-93-3p, hsa-miR-93-5p, hsa-miR-933, hsa-miR-939-3p, hsa-miR-939-5p, hsa-miR-940, hsa-miR-941, hsa-miR-942-5p, hsa-miR-943, hsa-miR-944, hsa-miR-95-5p, hsa-miR-9500, hsa-miR-98-5p, hsa-miR-99a-3p, hsa-miR-99b-3p
